Organism: Drosophila melanogaster
Source: Alliance of Genome Resources curated wild-type expression

Genes expressed here (1):
- fru (fruitless): (adult stage, in situ reporter) PMID:20832311

Structure: adult fruitless pSP-f neuron
Adult fruitless neuron with its soma in the posterior superior protocerebrum (Cachero et al., 2010). There are approximately two of these cells per hemisphere (Cachero et al., 2010).
Identifier: FBbt:00110535
Synonyms: fru-pSP-f; pSP-f neuron
Parent terms: is a fruitless expressing neuron; is a adult CNS neuron
